# TBX18 (T-box transcription factor 18)

Organism: Homo sapiens
Source: ChEA3 tissue library, cervix
Content: genes co-expressed with the factor in samples of this tissue

Co-expressed genes (300):
RPL7AP28, FBXL21P, EVA1A, STEAP1B, STEAP1, PTHLH, TFPI2, FAM3C2P, FLRT3, MATN3, RSPO4, DCBLD2, RAB38, BEX1, RPS26P4, CYGB, BEX2, WIF1, PPP1R14C, ADGRF4, ALDH1A3, INPP4B, ZNF732, RPSAP52, LAMC2,
ARL4C, BNIP3P17, ARB2BP, RBM46, QRFPR, COL22A1, GABRA5, CDHR1, BNC1, FGF5, S100A14, CAMK2N1, EFNB2, ZBED2, RP11-478C6.6, PRNP, RP11-402P6.12, ZNF878, GPAT2, VSTM2L, APCDD1L, PCDHAC1, FGFBP1, ELOVL4, PNLIPRP3,
C14orf39, PTBP3, EMB, RIPPLY2, CDH3, KCNQ5, KDF1, MBOAT2, AC087762.1, OR2W3, TRNP1, LAMA3, PLPPR5, FAM3C, HMGA2, ASIC2, CYP24A1, MAGEE1, C18orf54, ANKRD20A10P, ESX1, GALNT3, BCRP4, HSPE1P3, TGFA,
GYG1P1, CTSV, CTCFL, ITGB6, CDC50B, ELAVL2, ZNF518B, NET1, MYH16, ELK3, CGB8, SLITRK6, MRPL30P1, ALCAM, HMGA1P1, PCNPP3, NETO1, MYO1B, NRCAM, GPR87, CPNE4, C1orf116, AD000091.3, RGS20, LHX1,
KRT19P1, INSYN2B, STK24P1, SERPINB5, S100A2, ARSI, ITGA6, MRGPRX3, SERPINB7, PPIAP9, SORCS3, HMGN2P31, FLRT2, FHOD3, SLC26A7, F3, ARHGAP29, GYG1P3, LRRC8C, RP11-83M16.3, GS1-44D20.1, ZNF354C, ZNF560, PTPRZ1, ACTG1P11,
ACTG1P2, SPCS3, CNTN1, PAK2, GJB2, NAA20, VEGFC, B3GNT5, ARL6, BNIP3P4, GPR180, PSPC1P2, LL0XNC01-221F2.2, RP11-420K14.3, OVOL2, THBS1, CDK15, PCDHA11, MOB3B, ZNF658, PRR18, SH2D5, ACTBL2, NKX2-4, MAJIN,
AC079776.4, HTR7, GPR19, COL17A1, HNRNPA1P26, ZNF658B, EMP1, BMS1P15, NHLRC1, CDC42, BMAL2, HTR1B, CDS1, XDH, TMEM125, CTSC, NKX1-2, GINS1, LRATD1, PSMC1P9, MMP1, MCC, GCNT1, TP63, CTC-454I21.3,
ANXA2, EEF1A1P1, RP11-1070B7.2, FDX1P1, TSPAN16, PFN2, ARF6, BMS1P13, EEF1A1P27, B3GALNT1, HNRNPA1P8, AFAP1L2, FST, CYP2J2, IRF6, LHX6, UAP1, SLFN13, EPHB2, GSTP1, RMI1, HSD17B3, CAV1, SOX9, OCIAD2,
PPP4R4, ARMC10P1, NAA50, YWHAZ, AJAP1, NTM, RP11-85G20.2, XIRP2, SLC66A1LP, PALM2AKAP2, CAV2, IGKV1OR-2, P2RY2, TUBAL3, LPAR3, CST6, DCK, ZNF542P, SUPT16HP1, SDR42E1, TSPAN1, SERPINA5, OSTF1P1, DUX4L34, ZNF730,
PHYHIPL, GRIP1, LNX2, NPBWR1, TMA16P1, TRAM1L1, SPIN1, ZNF879, RPL36AP15, EXOC5, CNTNAP3P2, SLC2A9, IFT52, PCDHGC5, RBM11, PI4K2B, CAP1, GCK, SERPINB2, CGB7, EPCAM, MTSS1, FOXD1, STK39, C7orf57,
CYCSP39, AMIGO2, CD109, KPNA3, BLCAP, MAP4K4, HNRNPA1P33, ITCH, PCDHB6, PTPN1, SRC, GOLT1A, HSF2BP, RP11-665C16.9, AC008268.2, RADX, EDARADD, HAS2, KHSRPP1, RP11-163O19.8, CORO1C, AC004556.1, GPR150, DSTN, RP11-295P22.2,
AC005336.4, RAG1, DENR, AC008522.1, CXorf49, CXorf49B, GSTCD, FERMT1, PREP, ETS1, TNFRSF6B, NDFIP2, CPNE3, ANXA2P1, ANXA8, RPL41P2, ARHGEF35, SCOC, CLDN7, KRT6A, LDHAP5, CRYBG1, ARRDC4, CGGBP1, EIF5A2
